Dna polymerase delta (DNAPOLD)
Drosophila melanogaster, FlyBase gene groups

Identifier: FBgg0001211
Parent terms: subgroup of Dna polymerases (DNAPOL)

Members (3):
- PolD1 (DNA polymerase delta subunit 1)
- PolD2 (DNA polymerase delta subunit 2)
- PolD3 (DNA polymerase delta subunit 3)
